Organism: Homo sapiens
Source: Harmonizome dataset CCLE Cell Line Gene Expression Profiles
Set type: cell line
Association: gene-cell line associations by differential expression of gene across cell lines
Measurement: gene expression by microarray

High expression (280):
SERPINB11, ADH7, TREML3P, FETUB, NTRK2, CYP4F11, NMRAL2P, TREML4, ATP1B3, OSGIN1, SENP2, STOX1, FOXE1, TMEM116, ENTPD3, FMO9P, ADCY8, GAST, SLC7A8, CNGB3, ETFB, CBR1, PDE6G, LINC02875, TTC5,
SMG7, SDK1, DMRT2, KREMEN1, CLCA2, ARHGEF26-AS1, VSNL1, H2AP, SLC7A11, GPR50, LOC100506374, SELENOI, CYP4F2, SCAMP1, CFAP251, ABCC5, JAKMIP3, SERPINB13, MPPED1, GBP6, ABCC1, FBN2, CABYR, STON2, FOXN1,
SESN3, DKFZP434J0226, ALDH3A1, PKP1, NECAB2, TMEM63C, GSR, LOC100286922, KRT74, KRT77, TET3, SUSD4, JAKMIP2, NMNAT3, SOX2, KLK10, AAK1, ZBED2, OR2J3, TMEM17, SH3GL3, LSAMP-AS1, FOLH1, RELL1, NOS1,
STXBP5L, ADSS2, GABRR1, NOXRED1, PAPOLG, JMJD7, GPX2, RGS6, RTCB, MLF1, COP1, PANX2, GLS2, PTDSS1, RNF217-AS1, PSMD11, PRKX, NEO1, RYK, TP63, NEFM, ATP2A2, C6orf15, EFS, GMPR2,
KRT6A, SLC20A2, PCYT1A, HRG, SLC36A1, RNF7, SOST, GLTP, CCDC190, PI3, CSTA, QRFPR, RIT1, OXGR1, U2SURP, RAPGEFL1, CCT7, CYP2S1, MYH14, MRPS22, UBXN7, RBM19, SOX14, DGKG, HEY1,
DIP2B, KRT16, LRRC4, CD163, GSTM3, LY6G6C, HAP1, ANKRD26P3, EIF4G1, KLK13, SLC3A2, RNF13, ADAM23, PFN2, GABRB1, SLC9A9, FREM2, BICD2, SMOC2, LOC340017, PSPN, ARTN, FAM227B, RMP64, STAMBP,
TMPRSS11D, PGD, ATP6V1E2, CXCL14, DNAAF10, LIM2, FZD10, IGFL1, CLDN8, GFRA3, DCTN1, IMMT, BANF2, GAA, LOC100507201, PNPT1, NT5C1A, RMND5A, PARL, SDR42E1, WFDC5, RNF217, C14orf119, ATP12A, ADSS1,
DUOX1, JADE2, BTBD7, C22orf31, KIAA1671, ERC2-IT1, ALOX12P2, LYPD3, A4GALT, ALOX12, TENM2, LCE3D, PRM2, GPNMB, OSTF1, MEGF9, APRT, SACK1B, FAM20B, NSUN3, GRHL3, REG1A, TOX4, PPP4R3B, MAGEA11,
SIAH2, TRMO, PSME4, RAP2B, DUOX2, MC3R, SACK1F, CIMAP2, MFN1, VPS8, ZNF503-AS2, DVL3, EGF, SIPA1L2, CHGB, HK1, FYTTD1, USH1G, CALML3, FLJ41757, GCLC, ATP11B, EGFL6, FXR1, WNT5A,
PCDH19, BNIPL, DIRC1, MDH1, ZNF385A, PPP3R1, POLE4, EIF5, SLC25A36, SHISA6, DCUN1D1, CLDND1, LOC100287896, EPN2, SC5D, SLC7A5, METTL27, DMRT3, TGM3, JPH3, SERPINB3, TMTC3, AFTPH, TGFA, ATP2B1,
CYTH1, NOTCH3, ALDH3A2, HOMEZ, GPRC5D, ERC2, LGALSL, TIGIT, NCBP2, CSNK1A1, TSPAN18, GABRA3, MFHAS1, DRC4, SLC30A3, DUSP11, ALOX12B, FECH, SRXN1, CELSR1, KCNS3, CAPNS2, ABCG2, EIF2A, AKR1B10,
ARHGEF26, ZNF750, LOC100506431, SNORA74A, ARL15

Low expression (151):
C16orf86, OTOF, CFAP65, NT5DC2, RTCA, ZFAND2B, IBTK, C14orf180, DONSON, PCDHA10, TYROBP, SLC30A7, ASTN1, CEP41, LRRC25, MYL11, GLTPD2, CRYZL1, WDR76, FUT5, KCNC2, KRTAP4-12, HSPB9, LRRN4, ATG9A,
ZNF85, AP4B1, SLC71A1, RELT, PHTF1, TNFSF8, LPIN2, FCN1, TRIM17, TDRD6, ORMDL1, PSMA5, CARHSP1, FLG2, PSG5, ANKS3, TRIM69, TMED5, LRRN4CL, PGM5, NPR2, LOC100506457, AKAP4, ZNF649, MYL12B,
LOC728084, AKAP17A, UCN, UPRT, RASSF1, IGHV4-34, PRR29, MAST2, PRPF38B, HIPK1, ALG13, SEC22B, NR5A2, TMEM167B, LYRM1, MANF, TYMS, DCLRE1B, CCDC93, KCNJ2-AS1, LAMTOR5, FXYD4, CCDC66, MUS81, KLF6,
DPM3, CLEC14A, STRIP1, SERPING1, FRMD7, PSMG1, NSG2, MAMDC4, PCBP4, RWDD2A, CD7, PGM1, DEFB129, ACBD5, LINC00474, LOC100506354, NBPF3, IFT25, PHOX2B, LINC01561, LTK, CDR1, LSMEM1, ZFP36L2, CLCC1,
ZBTB49, HDAC6, PNKD, LPXN, LY6G6F, ATP10A, BTNL2, LOC100505942, TBC1D26, NRAS, MGRN1, APOA5, GNAI3, GNG5, SYCP1, FLJ21369, BTN2A1, LRRC63, SLC7A4, TNFRSF13B, SLC20A1, TMF1, PRSS3P2, IL26, LPIN1,
CZIB, SPATC1, CITED2, TMEM272, CHRNA1, TYMSOS, RRP8, SDSL, PTPMT1, ZNF708, CUBN, ABCG8, ADAMTS10, ATG4C, COL9A1, AMIGO3, GAB3, DRAM2, CD8B, ZNF585A, GDF2, RBM17, CD1D, KLHL22, LRP2BP,
HSDL2

Gene set: SNU503
cell line derived from large_intestine (Cancer Cell Line Encyclopedia)
